# tibolone

Organism: Homo sapiens
Source: DSigDB
Evidence: PubChem bioassay activity

Targets (4):
- AR (androgen receptor): Potency 0.0034 uM; Ratio Potency (uM) 0.00379019 uM; Potency 0.0053 uM; Potency 0.0425 uM
- ESR1 (estrogen receptor 1): Potency 0.0038 uM; Potency 0.0134 uM; Ratio Potency (uM) 0.0248257 uM
- NFE2L2 (NFE2 like bZIP transcription factor 2): Potency 23.7083 uM
- NR3C1 (nuclear receptor subfamily 3 group C member 1): Potency 9.5205 uM
